Organism: Homo sapiens
Source: Harmonizome dataset GO Molecular Function Annotations 2025
Set type: molecular function
Association: gene-molecular function associations from curated gene annotations
Measurement: association by literature curation

Genes (7):
- A2M (alpha-2-macroglobulin)
- ADAM17 (ADAM metallopeptidase domain 17)
- MMP8 (matrix metallopeptidase 8)
- TANK (TRAF family member associated NFKB activator)
- TMC8 (transmembrane channel like 8)
- TNFRSF1A (TNF receptor superfamily member 1A)
- TNFRSF1B (TNF receptor superfamily member 1B)

Set: tumor necrosis factor binding
Interacting selectively and non-covalently with tumor necrosis factor, a proinflammatory cytokine produced by monocytes and macrophages. (Gene Ontology, GO_0043120)
Link: http://amigo.geneontology.org/amigo/term/GO:0043120
